Organism: Homo sapiens
Source: Harmonizome dataset HMDB Metabolites of Enzymes
Set type: metabolite
Association: protein-metabolite associations by manual literature curation
Measurement: association by literature curation

Genes (42):
- ABHD4 (abhydrolase domain containing 4, N-acyl phospholipase B)
- ATP10A (ATPase phospholipid transporting 10A (putative))
- ATP10B (ATPase phospholipid transporting 10B (putative))
- ATP10D (ATPase phospholipid transporting 10D (putative))
- ATP11A (ATPase phospholipid transporting 11A)
- ATP11B (ATPase phospholipid transporting 11B (putative))
- ATP11C (ATPase phospholipid transporting 11C (ATP11C blood group))
- ATP8A1 (ATPase phospholipid transporting 8A1)
- ATP8A2 (ATPase phospholipid transporting 8A2)
- ATP8B1 (ATPase phospholipid transporting 8B1)
- ATP8B2 (ATPase phospholipid transporting 8B2)
- ATP8B3 (ATPase phospholipid transporting 8B3)
- ATP8B4 (ATPase phospholipid transporting 8B4 (putative))
- ATP9A (ATPase phospholipid transporting 9A)
- CEPT1 (choline/ethanolamine phosphotransferase 1)
- NAPEPLD (N-acyl phosphatidylethanolamine phospholipase D)
- PEBP1 (phosphatidylethanolamine binding protein 1)
- PEBP4 (phosphatidylethanolamine binding protein 4)
- PEMT (phosphatidylethanolamine N-methyltransferase)
- PISD (phosphatidylserine decarboxylase)
- PLA2G10 (phospholipase A2 group X)
- PLA2G12B (phospholipase A2 group XIIB)
- PLA2G1B (phospholipase A2 group IB)
- PLA2G2D (phospholipase A2 group IID)
- PLA2G2E (phospholipase A2 group IIE)
- PLA2G2F (phospholipase A2 group IIF)
- PLA2G3 (phospholipase A2 group III)
- PLA2G4A (phospholipase A2 group IVA)
- PLA2G4B (phospholipase A2 group IVB)
- PLA2G5 (phospholipase A2 group V)
- PLA2G6 (phospholipase A2 group VI)
- PLD1 (phospholipase D1)
- PLD2 (phospholipase D2)
- PLD3 (phospholipase D family member 3)
- PLD4 (phospholipase D family member 4)
- PLSCR1 (phospholipid scramblase 1)
- PLSCR2 (phospholipid scramblase 2)
- PLSCR3 (phospholipid scramblase 3)
- PLSCR4 (phospholipid scramblase 4)
- PLSCR5 (phospholipid scramblase family member 5)
- PLTP (phospholipid transfer protein)
- SELENOI (selenoprotein I)

Gene set: PE(20:4(8Z,11Z,14Z,17Z)/24:1(15Z))
Link: http://www.hmdb.ca/metabolites/HMDB09443
